# osteosclerotic metaphyseal dysplasia

Organism: Homo sapiens
Source: GenCC gene-disease validity submissions

Genes (1):
- LRRK1 (leucine rich repeat kinase 1): strong (autosomal recessive, PanelApp Australia) PMID:27055475 PMID:27829680; supportive (autosomal recessive, Orphanet) PMID:27829680

Identifier: MONDO:0014080
